Organism: Mus musculus
Source: MSigDB 2026.2.Mm, Mammalian Phenotype Ontology

Members (12):
- Ache (acetylcholinesterase)
- Adamts7 (ADAM metallopeptidase with thrombospondin type 1 motif 7)
- Chrnb2 (cholinergic receptor nicotinic beta 2 subunit)
- Drd2 (dopamine receptor D2)
- Egln1 (egl-9 family hypoxia-inducible factor 1)
- Gpank1 (G patch domain and ankyrin repeats 1)
- Hif1an (hypoxia-inducible factor 1, alpha subunit inhibitor)
- Ighmbp2 (immunoglobulin mu DNA binding protein 2)
- Nipal3 (NIPA-like domain containing 3)
- Nos1 (nitric oxide synthase 1, neuronal)
- Nudt19 (nudix hydrolase 19)
- Phox2a (paired-like homeobox 2a)

Set: MP_INCREASED_TIDAL_VOLUME
greater than the normal volume of air inspired or expired during each normal respiratory cycle
Exact source: MP:0005585
